Phenotype: oviduct muscle defective
Species: Caenorhabditis elegans
Database: WormBase phenotype annotations
Description: Variations in the progression of the muscles of the adult hermaphrodite oviduct over time from their initial formation to their mature structure compared to control.
Identifier: WBPhenotype:0002200
Parent terms: is a hermaphrodite sex muscle development variant

Genes whose perturbation gives this phenotype (1):
- mup-2 (Troponin T): (allele) WB:WBVar00144763
